# Orbital area, medial part, layer 2/3

Organism: Mus musculus
Source: Enrichr library Allen Brain Atlas
Set type: genes expressed above or below the brain average in a brain structure
Resource: http://www.brain-map.org/

Up-regulated or higher (301):
Aco1, Adam17, Adam7, Adamts9, Adgrf4, Agbl3, Agr2, Ahr, Aipl1, Akap7, Alas2, Aldh3a1, Aldob, Ankrd1, Ankrd17, Ap1m2, Armc2, Arsi, Arvcf, Asb7, Atxn7l3b, Aurkc, Bak1, Bank1, Bard1,
Best1, Bpi, Bpifa2, Brdt, Btg4, Btnl2, C12ORF50, C14ORF180, C16ORF78, C17ORF89, C1d, C1qtnf6, C3ORF17, C9ORF116, C9ORF171, Cacng1, Ccdc116, Ccdc146, Ccdc15, Ccl11, Ccl4, Ccnyl1, Cd300c, Cd300lb, Cdk15,
Cdk2, Cdkn2a, Ceacam20, Cep170, Chic2, Ciao2a, Clcf1, Clec10a, Clec1a, Clec4a2, Clec7a, Clnk, Cox15, Cpa4, Cpa5, Crabp1, Cradd, Crybb3, Csn2, Cst6, Ctdp1, Dcst1, Decr2, Dedd, Cr2,
Dennd4c, Dnmt3l, Dntt, Dpp4, Dpys, E4f1, Eapp, Echdc2, Eef1akmt2, Efna4, Ehf, Entpd8, Eri1, F2rl2, Fbxl7, Fbxo48, Fcer1g, Fcrl5, Fer1l5, Fgfbp1, Figla, Frem2, Fubp3, Fzd10, Fzd2,
Gabrr1, Gata1, Gatc, Gdf15, Gdpd4, Gjb4, Gng4, Gngt1, Golga4, Gp1bb, Gpr141, Gpr19, Gpr55, Gstm1, Gsx2, Guf1, Has2, Igsf1, Il1rn, Il20rb, Inhbe, Iqck, Kank1, Kank3, Kansl1l,
Kcnb2, Kcng2, Kcnh6, KIAA1324L, KIF4A, Kiss1, Kiss1r, Klhl18, Klhl32, Klrb1, Krt36, Lama4, Lgals12, Lingo2, Lipt1, Llph, Lrrc19, LTO1, Magohb, Man2b2, Map4k1, Marveld1, Mbd4, Med11, Mettl27,
Atr, Msln, Mst1, Mtx2, Myo1g, Myocd, Myot, Mzf1, Ncapg2, Nectin3, Neil2, Neu4, Neurog2, Nfatc2ip, Nfkb2, Nhlh1, Ninj2, Nlrp9b, Nmb, Nmur2, Nr0b2, Nt5e, Nubpl, Nudt16, Nudt18,
Nup205, Oas2, Obi1, Oip5, Opn1mw, Or10w1, OR4C45, Or4q3, Or52i2, OR7C1, OR8H1, Ormdl1, Papss1, Pbk, Pcdhb5, Pemt, Pla2g1b, Plekha3, Plpp7, Pm20d2, Pnma5, Pnrc2, Polr1h, Polr2k, Pot1a,
Ppara, Ppp3r2, Ppwd1, Prdm1, Prom1, Prps1l1, Prss45, Ptpn1, Ptprh, Rapsn, Rbm19, Rgs18, Ripk4, Rnf138, Rnf183, Rorc, S100a6, Sack1b, Sec61b, Sema4d, Serpina11, Serpina12, Serpinb12, Sfrp4, Six5,
Slc12a1, Slc13a2, Slc22a14, Slc22a2, Slc26a3, Slc30a10, Slc38a11, Slc5a8, SLCO1A2, Slco4c1, Slf1, Smad9, Smndc1, Snapc2, Spata22, Srd5a1, Svop, Syf2, Taf12, Tarbp2, TAS2R10, Tatdn3, Tbc1d14, Tbx22, Tceal7,
Tceanc, Tdrd6, Terb1, Tes, Tesk1, Tfpi2, Ticam1, Tle2, Tm7sf3, TMEM110-MUSTN1, Tmem229a, Tmem240, Tmem40, Tmem54, Tmprss15, Tnf, Tnfaip2, Tnnc1, Tph1, Traf4, Treml1, Trim21, Trip13, Trpm1, TTC30A,
Tulp3, Ube2e1, Ube2e3, Ugt2a1, Upf3b, Usp37, Utp15, Uxt, Vax1, Vgll2, Wnt2, Wwox, Ydjc, Zfp354b, Zfp36l2, Zfp516, Zfp524, Zfp786, Zfyve21, Zfyve26, Zkscan14, Zmynd15, ZNF14, ZNF43, ZNF839,
Zscan21

Down-regulated or lower (300):
Eef2 Arrdc3 Map3k8 Rgs3 Ppox Dtx3l Ikzf2 Lrpprc Zfp423 Carhsp1 Stmn3 Aifm2 Slc38a4 Gckr Adcy3 Dpysl4 Dach2 Rrp12 Rcan3 Dach1 Plp1 Lrig2 Ssr1 Msgn1 C2cd2
Arhgef40 Galnt6 Peg10 Ttyh2 Atad5 Tmem50b Mpnd Slain1 Fam199x Lta Arrdc1 Duoxa1 Edn3 Fgfr2 Cenatac MGC50722 Slc4a2 B3galt5 Ei24 Ddi2 Pla2g7 Nudt12 Ap4b1 Clic6 Siah3
Cys1 Ddx39b Ache Nrsn2 Mrpl39 Endod1 Stk26 Bcat1 Cdkn2d Galr1 Itpripl1 Dap Tln2 Clgn P2rx5 Kifc1 Sox10 Nit2 Ltb4r1 Fhdc1 Acta1 Jund Frmd5 Aspa Hook3
Pnpla2 Phospho2 Map3k15 Sned1 Tnfrsf12a Pdcd1lg2 Sun2 Mog Cox16 Nr1h3 Rhog Pde9a Atg4b Dcun1d1 Timm8a1 Stmn4 Irf9 Nhs Dnai7 Frmd4b Kif13b Hcn2 Pdk3 Slc19a1 ZNF35
Thsd1 Mobp Rhod Mag Slbp HIST1H2BI Scx Rnf128 Ndufv2 Lrrc39 Gpld1 Aga Qdpr Mme Sgo1 Fam167b Cmtm7 Lig1 Adipor2 Neu2 Cars1 Mrps35 Zcwpw2 Wnt2b Sparc
Ccr7 Nfkbib Cd82 Mlycd Ndufb3 Cxcr6 Olig1 Hmox2 Rabl2 Cryab Tbrg4 Yipf2 Fnta Osbpl6 Slc39a14 Stard10 Ccdc127 Mcam Gng11 Zfp512 Orc3 Cachd1 Plekha8 Nat8 Mastl
Znhit6 Exosc3 Baz2b Slc38a1 Naaa Igf2bp1 Rtp4 Sirt3 Id4 Ccdc137 Slc25a12 Slc3a1 Fam98c Cyp1a2 Kazn Padi6 Dnajc12 Nup37 Abhd14b Pomc Calml4 Gltp Cldn11 Pacs2 Itih3
Inpp5f Tnni1 Fbxo2 Polr3e Igf2bp3 Zng1 Snrnp25 Bend6 Ptprcap Gpx1 Tgfbr3 Rps6kl1 Plekhh1 Cd81 Rassf4 Pmel Lias Yipf6 Csrnp1 Coq7 Pno1 Slc43a1 Mex3a Xrcc6 Tmt1b
Pde3a Frrs1 Zmpste24 Topbp1 Pdlim2 Slc28a3 Tc2n Inpp4b Blmh Cox6b2 Eef1g Cd209a Ctps1 Gosr1 Ttc12 Fntb Rps24 Hgsnat Wnt1 Zc3h8 Nop56 Mettl6 Gfra1 Nfkbie Il6st
Mtrr Map4k2 Map3k6 Gss Btd Phlda1 Tspan2 Nr1i3 Bmp15 Cyp26b1 Ppp1r14a Nek11 Ampd2 Wscd1 Unc5cl Ciao1 Papln Pnpo Tgif1 ZNF777 Fcgbp Ndufv3 Gatm Hcrtr1 Atic
Pnck Slc45a3 Gjc3 Map2k6 Chrm2 Anln Ecel1 A2m Specc1 Sema6a Sdr9c7 Klhl24 Slc17a6 Oprk1 Gucy2f Rbms3 Wfdc9 Mtmr2 Zdhhc20 Sftpd Pdcd2 Nr1d2 Rars2 Sigmar1 Pou2af1
Ptcra Tmc5 Rabepk SERPINB1 Itgb4 Riok2 Olfml2b Ndrg1 Cdx1 Sema6d Hes6 Adgre5 S100a16 Csrp1 Faim Ptafr Slco4a1 Foxp3 Ca2 Fgfr3 Pnpla7 Aldh1l1 Ush1c Rbm8a KIAA0020
